Organism: Homo sapiens
Source: Harmonizome
curated annotations of genes with biological processes

## non-replicative DNA transposition
Genes: PGBD5

## regulation of ubiquitin-dependent endocytosis
Any process that modulates the frequency, rate or extent of ubiquitin-dependent endocytosis. (Gene Ontology, GO_2000395)
Genes: VPS28

## positive regulation of microglial cell activation
Genes: CCL3, MMP8, STAP1, TAFA3, TREM2, TTBK1

## cellular response to triglyceride
Any process that results in a change in state or activity of a cell (in terms of movement, secretion, enzyme production, gene expression, etc.) as a result of a triglyceride stimulus. (Gene Ontology, GO_0071401)
Genes: GPLD1

## leukocyte apoptotic process
Any apoptotic process in a leukocyte, an achromatic cell of the myeloid or lymphoid lineages capable of ameboid movement, found in blood or other tissue. (Gene Ontology, GO_0071887)
Genes: CASP7, CTSL, HCAR2, IL6, IRF3, PLEKHO2

## L-tryptophan catabolic process to indole-3-acetate
Genes: IL4I1

## regulation of renal sodium excretion
Any process that modulates the amount of sodium excreted in urine over a unit of time. (Gene Ontology, GO_0035813)
Genes: AGTR1, AGXT, CORIN, NPPB, NPR1, SPX

## RNA (guanine-N7)-methylation
The addition of a methyl group to the N7 atom in the base portion of a guanine nucleotide residue in an RNA molecule. (Gene Ontology, GO_0036265)
Genes: BUD23, METTL1, TRMT112, WDR4

## regulation of microvillus length
A process that modulates the length of a microvillus. (Gene Ontology, GO_0032532)
Genes: CDHR2, CDHR5, TWF2, USH1C

## intermediate mesodermal cell differentiation
The process in which a relatively unspecialized cell acquires specialized features of an intermediate mesoderm cell. (Gene Ontology, GO_0048392)
Genes: BMP4

## proline biosynthetic process
The chemical reactions and pathways resulting in the formation of proline (pyrrolidine-2-carboxylic acid), a chiral, cyclic, nonessential alpha-amino acid found in peptide linkage in proteins. (Gene Ontology, GO_0006561)
Genes: ALDH18A1, NOXRED1, PYCR1, PYCR2, PYCR3

## Purkinje myocyte development
The process whose specific outcome is the progression of a Purkinje myocyte over time, from its formation to the mature structure. The Purkinje myocyte (also known as cardiac Purkinje fiber) is part of the cardiac conduction system that receives signals from the bundle of His and innervates the ventricular cardiac muscle. (Gene Ontology, GO_0003165)
Genes: DSG2, IRX3

## seryl-tRNA aminoacylation
The process of coupling serine to seryl-tRNA, catalyzed by seryl-tRNA synthetase. In tRNA aminoacylation, the amino acid is first activated by linkage to AMP and then transferred to either the 2'- or the 3'-hydroxyl group of the 3'-adenosine residue of the tRNA. (Gene Ontology, GO_0006434)
Genes: SARS1, SARS2

## NK T cell activation
The change in morphology and behavior of a mature or immature natural killer T cell resulting from exposure to a mitogen, cytokine, chemokine, cellular ligand, or an antigen for which it is specific. (Gene Ontology, GO_0051132)
Genes: BAG6, CLEC1B, ELF4, KLRF1, NCR3, NCR3LG1

## N-acetylglucosamine catabolic process
Genes: AMDHD2, GNPDA1, GNPDA2, NAGK

## ribonucleoside catabolic process
The chemical reactions and pathways resulting in the breakdown of any ribonucleoside, a nucleoside in which purine or pyrimidine base is linked to a ribose (beta-D-ribofuranose) molecule. (Gene Ontology, GO_0042454)
Genes: ENPP4

## sensory perception of itch
Genes: GPNMB

## negative regulation of striated muscle contraction
Any process that stops, prevents, or reduces the frequency, rate or extent of striated muscle contraction. (Gene Ontology, GO_0045988)
Genes: ATP2A1, GRK2, PIK3CG, ZC3H12A

## nitrate metabolic process
The chemical reactions and pathways involving nitrates, inorganic or organic salts and esters of nitric acid. (Gene Ontology, GO_0042126)
Genes: MTARC1, MTARC2, THAP4

## regulation of interleukin-4-mediated signaling pathway
Any process that modulates the frequency, rate or extent of interleukin-4-mediated signaling pathway. (Gene Ontology, GO_1902214)
Genes: CD300LF, CD40, PARP14, PTPN2, PTPRC

## otic placode formation
The initial developmental process that will lead to the formation of the vertebrate inner ear. The otic placode forms as a thickening of the head ectoderm adjacent to the developing hindbrain. (Gene Ontology, GO_0043049)
Genes: PROX1

## cell migration in hindbrain
The orderly movement of a cell that will reside in the hindbrain. (Gene Ontology, GO_0021535)
Genes: PHOX2B, SEMA4C

## tetrahydrobiopterin biosynthetic process
The chemical reactions and pathways resulting in the formation of tetrahydrobiopterin, the reduced form of biopterin (2-amino-4-hydroxy-6-(1,2-dihydroxypropyl)-pteridine). It functions as a hydroxylation coenzyme, e.g. in the conversion of phenylalanine to tyrosine. (Gene Ontology, GO_0006729)
Genes: DHFR, GCH1, QDPR, TACR1

## astrocyte cell migration
The orderly movement of an astrocyte, a class of large neuroglial (macroglial) cells in the central nervous system, the largest and most numerous neuroglial cells in the brain and spinal cord. (Gene Ontology, GO_0043615)
Genes: CCL2, CCL3

## hepatocyte differentiation
The process in which a relatively unspecialized cell acquires the specialized features of a hepatocyte. A hepatocyte is specialized epithelial cell that is organized into interconnected plates called lobules, and is the main structural component of the liver. (Gene Ontology, GO_0070365)
Genes: E2F7, E2F8, PCK1, PCK2, PROX1

## response to cGMP
Any process that results in a change in state or activity of a cell or an organism (in terms of movement, secretion, enzyme production, gene expression, etc.) as a result of a cGMP (cyclic GMP, guanosine 3',5'-cyclophosphate) stimulus. (Gene Ontology, GO_0070305)
Genes: HCN2, HCN4, PDE2A, PDE3A, RAPGEF2, TLR7

## regulation of thalamus size
Genes: SLC6A4

## peptidyl-lysine oxidation
Genes: LOX, LOXL2, LOXL3

## oligodendrocyte apoptotic process
Any apoptotic process in an oligodendrocyte. Oligodendrocytes belong to a class of large neuroglial (macroglial) cells in the central nervous system, where they form the insulating myelin sheath of axons. (Gene Ontology, GO_0097252)
Genes: TNFRSF21, TP53

## lactose metabolic process
The chemical reactions and pathways involving lactose, the disaccharide galactopyranosyl-glucose. (Gene Ontology, GO_0005988)
Genes: B4GALT1, LCT


Collection: GO Biological Process Annotations 2025
